B cells, NA
Homo sapiens, singleCellBase

Subtypes: Cycling B cells
Papers: Organoid Modeling of the Tumor Immune Microenvironment | Intra-and Inter-cellular Rewiring of Human Colon during Uicerative Colitis | ILoReg:a tool for high-resolution cell population identification from single-cell RNA-seq data
Tissue: NA

Markers, PMID 30550791 (2):
- CD19 (CD19 molecule)
- MS4A1 (membrane spanning 4-domains A1)

Markers, PMID 31348891 (30):
- AC096579.13
- AC104024.1
- AC104699.1
- AL109761.5
- AMPD1 (adenosine monophosphate deaminase 1)
- CCR10 (C-C motif chemokine receptor 10)
- CD79A (CD79a molecule)
- CDH15 (cadherin 15)
- CIBAR2 (CBY1 interacting BAR domain containing 2)
- DUSP26 (dual specificity phosphatase 26)
- FCRL5 (Fc receptor like 5)
- FCRLA (Fc receptor like A)
- GPRC5D (G protein-coupled receptor class C group 5 member D)
- HBD (hemoglobin subunit delta)
- IGHA1 (immunoglobulin heavy constant alpha 1)
- IGLL1 (immunoglobulin lambda like polypeptide 1)
- LINC00582 (long independently transcribed non-coding RNA 582)
- MS4A1 (membrane spanning 4-domains A1)
- NLRP7 (NLR family pyrin domain containing 7)
- OSTN-AS1 (OSTN antisense RNA 1)
- PNOC (prepronociceptin)
- POU2AF1 (POU class 2 homeobox associating factor 1)
- RP11-1070N10.3
- RP11-290F5.1
- RP5-887A10.1
- SORBS2-AS1 (SORBS2 antisense RNA 1)
- TNFRSF13B (TNF receptor superfamily member 13B)
- TNFRSF17 (TNF receptor superfamily member 17)
- UBE2QL1 (ubiquitin conjugating enzyme E2 QL1)
- WNT10A (Wnt family member 10A)

Markers, PMID 31348891 (37):
AC096559.1, ANKLE1, BACH2, CAMP, CD74, CD79A, CTA-250D10.23, CXCR5, DEP, DERL3, DTX1, EAF2, EME1, GCSAM, HTR3A, IGHA1, IGKC, KREMEN2, LINC00877, LINC02909, MCM10, MZB1, NEIL3, NLRP7, NUF2,
NUGGC, P2RX5, PAX5, RP11-138I18.2, RP11-164H13.1, RUMY4, SERPI9, SHCBP1, TCL1A, TCL6, TTK, UBE2J1

Markers, PMID 33151294 (1):
CD79A
